Primary/intrinsic cardiomyopathies
Homo sapiens, Enrichr library PheWeb 2019

Set type: genes mapped to variants associated with a trait
Resource: http://pheweb.sph.umich.edu/

Genes (30):
- ACACB (acetyl-CoA carboxylase beta)
- ACAT2 (acetyl-CoA acetyltransferase 2)
- ADGRL3 (adhesion G protein-coupled receptor L3)
- AGMO (alkylglycerol monooxygenase)
- AL627171.1
- CACNB2 (calcium voltage-gated channel auxiliary subunit beta 2)
- CALN1 (calneuron 1)
- CDH4 (cadherin 4)
- CNOT10 (CCR4-NOT transcription complex subunit 10)
- CPLX2 (complexin 2)
- CYYR1 (cysteine and tyrosine rich 1)
- FAF2 (Fas associated factor family member 2)
- HLA-B (major histocompatibility complex, class I, B)
- KLHDC2 (kelch domain containing 2)
- LRR1 (leucine rich repeat protein 1)
- N4BP3 (NEDD4 binding protein 3)
- NEMF (nuclear export mediator factor)
- NPAP1 (nuclear pore associated protein 1)
- OSBPL5 (oxysterol binding protein like 5)
- PPM1H (protein phosphatase, Mg2+/Mn2+ dependent 1H)
- QDPR (quinoid dihydropteridine reductase)
- RHBDD1 (rhomboid domain containing 1)
- RPS29 (ribosomal protein S29)
- SCIN (scinderin)
- SLC25A48 (solute carrier family 25 member 48)
- SLIT3 (slit guidance ligand 3)
- SOD2 (superoxide dismutase 2)
- SYNE1 (spectrin repeat containing nuclear envelope protein 1)
- TRIB1 (tribbles pseudokinase 1)
- WTAP (WT1 associated protein)
